ependyma
Mus musculus, Alliance of Genome Resources curated wild-type expression

Identifier: EMAPA:37865
Parent terms: part of central nervous system
Child terms with annotated genes: brain ependyma (126); spinal cord ependymal layer (7)
Aspect: anatomical structure

Genes expressed here (10):
- Prokr2 (prokineticin receptor 2): (TS28, RNA in situ) PMID:16537498
- Efhc1 (EF-hand domain (C-terminal) containing 1): (TS28, immunohistochemistry) PMID:20015616
- Lamc2 (laminin, gamma 2): (TS27, immunohistochemistry) PMID:8081888
- Ctnnb1 (catenin beta 1): (TS27, immunohistochemistry) PMID:29317443
- Ddx3x (DEAD box helicase 3, X-linked): (TS28, RNA in situ) PMID:8948440
- Foxj1 (forkhead box J1): (TS27, immunohistochemistry) PMID:29317443
- Ccdc39 (coiled-coil domain containing 39): (TS27, immunohistochemistry) PMID:29317443
- Hopx (HOP homeobox): (TS28, RNA in situ) PMID:15967424
- Dnali1 (dynein, axonemal, light intermediate polypeptide 1): (TS27, immunohistochemistry) PMID:29317443; (TS28, immunohistochemistry) PMID:29317443
- Drc4 (dynein regulatory complex subunit 4): (TS27, immunohistochemistry) PMID:29317443

Further genes annotated to more specific terms (123):
1700012B09Rik, Abca1, Abca2, Adcy3, Afdn, Anks1, Aqp4, Atxn3, Bace2, Ca10, Ca11, Ca8, Ccdc88c, Cd24a, Cfap144, Cfap161, Cfap206, Chst11, Chst14, Chst3, Chst7, Cilk1, Ckap2l, Crnde, Crocc,
Ctnnd2, Ddo, Dkk3, Dmd, Dmrta2, Dnal1, Dvl2, E2f4, Ecrg4, Efna5, Elmo2, Elmo3, Epha2, Epha4, Fam3c, Fasl, Fgfr1, Fgfr2, Fgfr3, Fgfr4, Fjx1, Foxo6, Fxn, Fzd3, Fzd6,
Gaa, Gas1, Gfap, Gpr50, Ift38, Kcnk1, Lifr, Limk2, Lmo4, Lrp10, Lrrk2, Macf1, Magi3, Msi1, Msi2, Mtss1, Myb, Myoc, Naa20, Naa25, Ncam2, Nectin3, Nes, Nhs, Notch1,
Ntn1, Ntrk2, Ostf1, Perl, Pitpnc1, Pkd1, Pnpla6, Prom1, Psap, Ptbp1, Rai1, Rara, Rarb, Rarg, Rgma, Rnd3, S100b, Saxo6, Scel, Shroom2, Sirt1, Slc17a5, Slc1a3, Slc2a4, Slc30a3,
Slc38a3, Sparc, Sybu, Synm, Tbcb, Tead1, Tead2, Tead3, Tgfa, Timp2, Tpbg, Trim71, Trmt1l, Tspyl2, Tubb4a, Tubb4b, Uri1, Usp29, Ust, Vegfa, Yap1, Zeb2, Zfp385b
